nitroxazepine
Homo sapiens, Probes & Drugs

Targets (7):
- ADRA2A (adrenoceptor alpha 2A): biochemical pActivity 4.55
- CHRM2 (cholinergic receptor muscarinic 2): biochemical pActivity 4.69
- DRD1 (dopamine receptor D1): biochemical pActivity 4.58
- DRD3 (dopamine receptor D3): biochemical pActivity 4.82
- HTR1A (5-hydroxytryptamine receptor 1A): biochemical pActivity 5.38
- PTGS1 (prostaglandin-endoperoxide synthase 1): biochemical pActivity 4.53
- SLC6A4 (solute carrier family 6 member 4): biochemical pActivity 6.57
